Organism: Homo sapiens
Source: Orphanet rare diseases and associated genes

Associated genes (5):
- ALG14 (ALG14 UDP-N-acetylglucosaminyltransferase subunit): disease-causing germline mutation(s), PMID:23404334
- ALG2 (ALG2 alpha-1,3/1,6-mannosyltransferase): disease-causing germline mutation(s), PMID:23404334
- DPAGT1 (dolichyl-phosphate N-acetylglucosaminephosphotransferase 1): disease-causing germline mutation(s), PMID:23404334 PMID:22742743
- GFPT1 (glutamine--fructose-6-phosphate transaminase 1): disease-causing germline mutation(s), PMID:23404334 PMID:21310273
- GMPPB (GDP-mannose pyrophosphorylase B): disease-causing germline mutation(s), PMID:26133662

Disease: Congenital myasthenic syndrome with glycosylation defect
Identifier: ORPHA:353327
Parent terms: is a Congenital myasthenic syndrome associated with ubiquitously expressed proteins; is a Disorder of protein N-glycosylation; is a Congenital disorder of glycosylation with neurological involvement
